normal growth on terconazole
Schizosaccharomyces pombe, PomBase single-locus phenotype annotations

A phenotype in which vegetative cell population growth is normal (i.e. indistinguishable from wild type) in a medium containing terconazole.

Identifier: FYPO:0006914
Synonyms: normal cell population growth in presence of terconazole; normal cell population growth on terconazole; normal vegetative cell population growth on terconazole
Parent terms: is a normal vegetative cell population growth

Genes whose perturbation gives this phenotype (1):
- msp1 (dynamin family GTPase Msp1): msp1-P300S (amino_acid_mutation, Not assayed or wild type, cell growth assay) PMID:30658998
